Organism: Homo sapiens
Source: Enrichr library Rare Diseases AutoRIF Gene Lists
Set type: genes associated with a disease
Resource: https://amp.pharm.mssm.edu/geneshot/

Genes (130):
ABL1, AGA, ALK, ANG, APC, APCS, ASL, BAD, BCL2, BCL2L1, BCR, BOLL, BRAF, BRCA1, C3, CASP3, CBFB, CCL2, CD14, CD163, CD19, CD1A, CD2, CD200, CD33,
CD34, CD4, CD44, CD5, CD68, CD7, CD79A, CD99, CDK4, CDKN1A, CDKN1B, CDKN2A, CEACAM5, CEBPA, CRK, CSF1R, CSF3R, CTAG1B, CXCR4, EBP, EFS, EGFR, ELL, EMD, EPO,
ERBB2, ERG, ETS1, ETV6, EWSR1, FADD, FAS, FER, FES, FGR, FIP1L1, FLI1, FLT3, FOS, FOXP3, FRY, FUS, GALE, GAN, GSS, ICAM1, IDH1, IL10, IL13, ITCH,
JAK2, KIT, KMT2A, KRAS, MARCO, MCL1, MEIS1, MIA, MKI67, MLLT10, MPO, MSC, MTOR, MYB, MYC, MYD88, MYH11, NF1, NODAL, NPM1, NRAS, PAX5, PDGFRA, PDGFRB, PICALM,
PML, POLE, PTEN, PTGS2, RARA, RUNX1, RUNX1T1, SCT, SIN3A, SRC, SRI, SSX2, SSX2IP, STAG2, STAT1, STAT3, STAT5A, STS, SYK, TAF15, TET2, TF, TLR4, TNF, TP53,
TRADD, TYK2, TYR, UCHL1, WT1

Gene list: Myeloid sarcoma
